microRNA set: Notch signaling pathway
Species: Mus musculus
Database: miEAA, KEGG mature

microRNAs (102):
mmu-miR-466k mmu-miR-132-3p mmu-miR-3087-3p mmu-miR-466i-5p mmu-miR-1a-3p mmu-miR-208a-5p mmu-miR-26a-5p mmu-miR-129-5p mmu-miR-3089-5p mmu-miR-5101 mmu-miR-124-5p mmu-miR-362-3p mmu-miR-19b-3p mmu-miR-466p-3p mmu-miR-340-5p mmu-miR-184-3p mmu-miR-181a-5p mmu-let-7b-5p mmu-miR-1958 mmu-miR-709 mmu-miR-101b-3p mmu-miR-568 mmu-miR-1195 mmu-miR-544-5p mmu-miR-466b-3p
mmu-miR-804 mmu-miR-329-3p mmu-miR-466m-3p mmu-miR-3082-5p mmu-miR-3097-3p mmu-miR-6951-3p mmu-miR-1306-5p mmu-miR-466c-3p mmu-miR-410-3p mmu-miR-466l-5p mmu-miR-3108-5p mmu-miR-491-5p mmu-miR-590-3p mmu-miR-717 mmu-miR-133a-5p mmu-miR-150-5p mmu-miR-182-5p mmu-miR-34a-5p mmu-miR-466i-3p mmu-miR-466o-3p mmu-miR-139-5p mmu-miR-190a-5p mmu-miR-9-5p mmu-miR-130a-3p mmu-miR-5113
mmu-miR-362-5p mmu-miR-15a-5p mmu-miR-344e-3p mmu-miR-34b-5p mmu-miR-129b-5p mmu-miR-323-3p mmu-miR-466f-3p mmu-miR-344d-3p mmu-miR-146a-3p mmu-miR-1929-5p mmu-miR-124-3p mmu-miR-206-3p mmu-miR-125a-5p mmu-miR-669n mmu-miR-34c-5p mmu-miR-17-5p mmu-miR-363-5p mmu-miR-466d-5p mmu-miR-335-3p mmu-miR-3473c mmu-miR-20a-5p mmu-miR-19a-3p mmu-miR-541-5p mmu-miR-155-5p mmu-miR-23b-3p
mmu-miR-361-5p mmu-miR-1199-5p mmu-miR-7b-5p mmu-miR-146a-5p mmu-miR-101a-3p mmu-miR-324-3p mmu-miR-876-5p mmu-miR-149-5p mmu-miR-380-3p mmu-miR-1197-3p mmu-miR-199b-3p mmu-miR-592-5p mmu-miR-451a mmu-miR-34a-3p mmu-miR-684 mmu-miR-3095-5p mmu-miR-125b-5p mmu-miR-466n-5p mmu-miR-425-5p mmu-miR-219a-5p mmu-miR-146b-5p mmu-miR-351-5p mmu-miR-7116-3p mmu-miR-16-5p mmu-miR-7a-5p
mmu-miR-5135 mmu-miR-3470b
